# PMC6904118-NIHMS1544763-supplement-5.xlsx-MYB Combined-MYB Combined sgRNA MYB

Organism: Homo sapiens
Source: Enrichr library Rummagene transcription factors
Set type: gene sets mined from supplementary tables of open-access papers
Resource: https://rummagene.com/

Genes (1360):
RAP1GAP, THAP4, HYLS1, CARHSP1, YPEL3, CAPZA2, GDF15, DDIT4, AKAP17A, H4C1, WDR35, HOMEZ, ARHGEF3, CTAGE4, CACNA2D2, TRIM6, AGAP1, NPTXR, ANXA2R, LONRF1, NDUFAF6, H4C16, SH3GLB2, ARHGAP21, PBX1,
GCAT, FGFR3, WDR1, MICAL2, MRGBP, NOP16, SLC1A4, OR2AT4, PPID, MAN1A1, NRROS, ATF2, H4C3, SPTAN1, TFAP4, CDC42BPA, APLNR, TAC3, CFAP95, FAM171A1, ZNF117, ETV4, NAAA, IL4R, SFXN5,
NQO1, ACER3, NEK6, TUBB2B, MAPK1, RAB33B, ANKRD33B, H4C11, FAM20B, RCSD1, GSTP1, TCEAL8, NTS, RRAGC, ARMCX3, PRKACB, EPAS1, HEPACAM2, NAP1L5, KCNK5, GPX4, GLUL, MIMS2, PLXNA4, GPAT3,
EPX, IGFBP4, SRPX2, PLPPR3, SLC6A9, PSAP, NAPRT, SOCS2, TRIM34, KIF5A, CHD7, ZNF521, PLPPR2, TSPAN14, STX7, INPP1, BCAN, H4C14, CTSH, GPRC5D, GNAQ, CCDC80, H3-5, RALB, ZCWPW1,
TP53INP2, BOD1L2, CAB39, GON7, RCN3, ITGB7, GOLM1, LDLRAD3, MYO3B, DLC1, ICAM2, HMOX2, KBTBD8, COPRS, KYNU, KAT2B, ERBB3, TENT5C, STRIP2, FZD7, SLC17A5, THAP2, H4C2, MBD2, PDE9A,
GM2A, DPF3, SIAH2, VPS50, CD84, KCNN4, KAZALD1, F2RL3, ZC3HAV1, RALBP1, RAB3IL1, DAPP1, PHACTR2, DUSP5, CMTM6, RAVER2, CAB39L, COQ8A, KCNN3, FASTKD3, APOBR, FGF2, ZNF768, RNF125, DLG4,
ITGA4, MRPL37, SORBS1, CD3D, H3-3A, GAB1, H2BC11, LHFPL2, ST6GALNAC1, LDLRAD2, TANGO2, SLC6A6, FLT1, SHROOM1, POU6F2, BEX1, HIPK2, ALDH1L2, CDC42BPG, H4C9, FOSL1, ARPC2, GRAP2, FAXDC2, FAM91A1,
WRNIP1, MEIS2, ABCB6, MTDH, TAFA2, RAB3IP, PPP1R14C, CNOT12, NACC2, FHOD1, ADGRB3, B3GNT2, INTS10, SH3BGRL2, PAN2, SERPINF1, LGALS1, SIPA1L1, CDC42EP1, H4C13, IKZF2, DCAF12, PTTG1, ATP11A, ADAMTS1,
SPARC, PCSK9, FAM3C, SLC11A2, RASA1, SLCO4A1, FCGR2A, AQP1, TAP1, CERT1, CELF2, PITX1, CCDC88C, MDGA1, ATP6V1A, TJP2, MYO18B, ZNF708, LMOD1, HBD, RAB6B, TXNDC12, PRX, FOXH1, RRM2,
KREMEN2, RAB8B, SNTA1, SOCS1, H2BC13, CBX4, ID1, BPGM, UTRN, CR1L, SLC7A11, RNF217, ANPEP, SMAGP, GALNT10, FAM117A, RAB3D, PRG2, ENO2, HDAC7, ZYX, OTULINL, TADA3, PPP3CA, TLNRD1,
RILPL2, PRXL2B, TNFRSF10B, H2AC18, MYADM, TCEAL7, PRKCE, SOX12, PXMP2, LRP1, CD24, FGF18, RNASET2, TK1, BMF, TNFAIP8, TRAPPC2, CRYM, LRP12, PRKCB, LITAF, ARHGAP22, ANKRD27, PLXNA2, COX6B1,
SPN, ISYNA1, CLCN5, ERO1A, LRP5, PRR29, CPXM1, DAB2, LDLR, TSHZ1, FHIP2A, EIF2AK1, PCYT2, CETN2, CTAGE15, H3C14, H2BC5, GMFG, LRIG3, ATP23, FADS3, ENC1, GIPR, SLC29A1, EFHD2,
GALM, GYPE, KCNJ8, ARHGEF40, RUVBL2, FYB1, TOP2B, FLOT2, SNCG, TBXA2R, EPCAM, P2RX5, SELENOI, KRT8, LMNB1, PTPRB, ATP5MC2, CD55, RHCE, TMEM14C, FRY, PPP1R26, RNF123, PROX1, CASP3,
GABBR1, MCU, KLHDC8A, TXNDC17, SLC9A5, H3C15, ITPKA, TMOD1, CDIN1, ABCG2, TEX30, BEX2, MICALL1, STXBP6, ANKRD50, SRF, SLC30A9, SLC2A1, ASIC1, CD93, FLT4, APOC1, PIGBOS1, HBG2, TRAF5,
VPS11, TRIM63, CTDP1, SAMD15, LRRC63, ANKH, CAVIN1, TMEM135, PDIA4, SLC25A32, NPW, ARL6IP1, STAC3, FAM111A, HBS1L, LYN, OGG1, ZNF716, TAF9B, H3C2, TMBIM1, FAM89A, FOXO6, SLC25A37, VAV1,
SYP, RLN3, SPRY4, TXNIP, CASS4, CNN2, MLKL, GP6, PRR5, MYLK3, PSEN2, KCTD10, TNNI3, GP1BB, PI4K2A, IL6, FBXO27, SPC25, PTPN7, NSL1, SQLE, GLB1, STON2, MXI1, KCTD7,
FDX1, TCF4, GMCL1, CCNA2, WRN, EGLN3, SIGLEC16, H2AC8, HCN3, MYO18A, CTSZ, CCND3, LPCAT1, KIAA1549, SOS1, RSAD2, HBA2, H4C6, SLC25A17, KIAA0513, TNIP2, UBE2L6, DUSP10, NAV2, SMIM3,
DCBLD2, PIP5K1A, ZNF490, IQCE, NPY1R, GPHN, POLR3G, HBG1, GAB2, UROS, EMILIN2, COX6A1, ABHD2, ASRGL1, PAK1, ASNS, SERINC5, ARID4A, SYNGR2, DCAF4L2, TMEM63B, PTK2B, CSF1, ARHGEF2, EVI2B,
FBXO16, CPOX, DNAJA2, TSPAN6, CNKSR3, TTC8, DBN1, SPIRE1, TXN2, FABP5P3, CYP17A1, NUDT4, ZNF732, TSTD2, SLC37A1, PHLDA2, IRF2BP2, ADA, ARRB2, SRGN, HDHD3, NENF, AKR1C1, NEO1, PLAU,
TECPR1, DHTKD1, VCL, TLE2, GAD1, CFH, IL9R, PARP14, PHGDH, WNK4, BEX4, HBB, ADAMTSL4, SLC25A39, CHST2, H3C13, CMPK2, ITPR1, PHF7, RGS19, PLAAT3, SPTB, SDC4, PCMTD2, SP6,
ADAMTS9, BATF, TAF4B, NR5A1, VNN1, SLC25A16, TESMIN, SMARCA2, SLC25A24, EEIG2, EREG, LRRC75A, MALT1, PDCD7, ZC3H12C, PWWP2B, DHRS13, ZNF728, DMTN, CTNNAL1, MTURN, CCDC22, SH3PXD2A, MRO, VPS37B,
SH3BGRL, CEP170, TNFRSF10C, RNF144A, GMCL2, H4C15, RNPS1, FHL2, ASPNAT, CMBL, RHD, CTSV, HBA1, KCTD15, INKA1, PTTG1IP, GPR85, CEP68, JAML, SNAP29, LSG1, LY6E, CRCP, PTGFRN, KLF3,
GNG12, TNRC18, REEP6, PIP4K2A, COLGALT2, FUT8, MYCLP1, GYPA, KIF3A, SLC10A4, CERK, IL23A, SLCO1A2, RIPOR3, LCP2, MAGED2, MAPRE3, PIK3AP1, DTL, GFI1, CDCP1, AK6, ADGRE2, MEX3A, CCND1,
MS4A2, DNAJB2, D2HGDH, NAV1, TMCO6, UNC13A, TNS1, LRRC8C, SNAP23, MS4A3, CMAS, RESF1, RFX5, FOXO3, RGS12, GTF2H5, MRS2, CLCN4, MIF, STAT5A, SNAPC4, LEO1, ACP3, GLCE, ZNF672,
NEU1, NIBAN2, TGM2, NEFH, MIA2, RHAG, CD53, P2RX1, MED13L, CPQ, BBS12, TNNT1, HIVEP2, SMIM1, LAMTOR5, MEAF6, CR1, KLHL22, AHI1, IQGAP3, PACSIN1, RAP2B, KCNH2, MYCBP2, FNBP1L,
BAIAP2, FBXO46, ZNF718, TMEM256, LTBP1, CDAN1, MED20, RBM20, IGSF1, TPK1, AHNAK, PKDCC, SLFN14, CEBPD, AKAP17BP, TM6SF1, NDUFA11, CEP164, MITF, YPEL2, MFSD6, HES6, EPHB6, NXN, LPCAT2,
SLC40A1, PKM, PPOX, EVA1B, NOSTRIN, COL18A1, ZNF777, ACE, PMM2, CTTNBP2, ROBO2, PLCL1, DVL1, MRC2, C3, ABHD5, TRIM59, RNF113A, DCAF4, CYBRD1, SEMA6B, IER3, CAMSAP2, H4C5, PI4K2B,
FRAT2, TTPAL, CPPED1, REXO2, TPM4, RBBP9, OBSL1, SMAP2, SKA2, SAMD4B, FNBP1, MOK, GRPEL1, SDC2, BOD1, MRAS, NFKBIA, CCDC86, ELOVL7, DET1, OSBP2, SNX5, ZDHHC14, SPATS2L, TMEM14EP,
ZKSCAN3, ZMYND8, TKFC, FAM89B, FBXL19, CAMK1, OSBPL6, ANXA4, GEMIN8, PRELID3A, TBC1D10A, TMEM65, NBAS, GRAMD4, RNF216, NDRG2, FOS, TRMT10C, VAPA, IMPDH1, SLC25A22, SPTA1, GPAA1, TDRKH, ALAD,
DHRS3, C1GALT1, PTGS1, ARRDC3, ANK1, WDFY2, HOXC13, RASGRP2, DCXR, PODXL, TSPAN13, NLRC5, IRF1, ENG, PACSIN3, MTM1, MPDU1, TUBA4A, STK26, EZH1, STBD1, CD9, ACADSB, AREG, MACF1,
WDR19, GLB1L2, UTP11, ARHGDIB, ZNF706, RFESD, COX19, IL1A, MILR1, HSPG2, OPTN, MAN2A2, NFE2L2, NFE2L3, SH2B3, CTAGE1, INHA, KIT, ACOXL, DLX4, ETV5, AKR1C3, DIAPH1, EEA1, TGIF1,
CPEB4, MRAP2, SLC4A7, CTAGE6, ZNF76, CFAP184, TMEM273, TAL1, CYB561A3, SDE2, MATK, RBMS1, SLC38A5, RRBP1, SLC30A1, ST3GAL5, SAMD1, ELP5, GFI1B, DES, CFI, TUBB1, WT1, ZBTB46, E2F2,
IER2, IL6ST, CTSL, AKAP1, FOXL2, NMU, MCRIP2, POMT1, SKA1, PLA2G6, OAT, TGFBR1, ZNF90, ZFTRAF1, ZNF595, DCAF4L1, PCTP, TMCC2, MFSD2B, ARL6IP5, THBS1, CBL, HAUS5, PRXL2A, SORD,
TMPRSS4, LIMS1, UCP2, RPS6KA5, SIGLEC11, SLC44A2, GPR146, DUSP1, EFL1, ERCC2, ZDHHC4, ERP44, MRPL16, ALAS2, BTG2, KCNC3, HPGD, STK32C, TM7SF2, TNFRSF10A, DHFR2, FEZ1, MOB1B, ACTG1, COXFA4,
HMBS, KLHDC8B, TBX1, PLD1, BEST1, DLK1, AMDHD2, RRM1, TBC1D9B, FZD4, ENKD1, PLIN2, ATP2B4, CITED2, VASP, LCA5L, CORO2A, ITGA5, TMSB10, SHLD1, PTPRC, NECAP2, CNTROB, CD69, RHOT1,
ARHGAP25, ARRDC4, BCL7C, FYN, H2AC19, MTCL1, H4C8, GABRE, TRIM26, GAL3ST2, MRPS10, ACSL6, NCS1, ANKRD28, GJD3, FMNL1, TRIB2, LGALS12, RASA3, EEF2K, CCDC32, ADAM8, H1-10, FTH1, DYSF,
CEBPE, CFAP298, POU3F2, GLIPR2, GYPC, HPCAL1, PRDX5, TSPAN32, OSBPL3, METTL4, E2F7, TUBB3, ALG10B, FECH, SMARCA1, WIPF3, DOLPP1, PER1, LRRC8D, PRSS23, ATPAF1, EFNA3, CLCN3, KLF1, TLCD4,
MYPOP, ZFTA, PDZD8, TMC6, STING1, STAR, SPTBN1, FKBP4, H1-2, GPCPD1, ANO10, ARF4, RPLP0, ABHD8, MACC1, PPM1K, ATP8B1, LIMA1, BLVRB, IRS2, PIK3CB, HSPB1, CAPRIN2, ANKS6, HBE1,
SPTBN2, CBFA2T3, ZNF726, BST2, PTTG3P, SETD1A, CRELD2, SHC2, NMNAT3, CDCA7, SMCO4, ID3, SMURF2, FNDC3B, SLC22A23, SYTL2, PLEKHO1, COL6A5, FAIM2, THRA, SGK1, EEF1AKMT4, ENPP3, GUK1, PABIR3,
R3HDM4, SUSD3, ABCB10, ARL13B, MEIS1, HMGCL, PTPRF, POF1B, TFDP2, BNIP3L, GALNT1, ELOVL5, S100A13, LTV1, ENTPD7, ANKRD9, LAMTOR3, LBH, FRMD4A, DNAJC6, EMP2, NDUFAF2, ADAM19, CDKN1B, YPEL5,
MACROH2A1, FBXO41, FN3K, TMEM14B, DHRS11, FBLN2, PIGQ, TMEM200B, TRAM2, CRIM1, UHMK1, NOTCH1, GATA2, SNAPC1, MAPK4, WNT5B, GLO1, PER2, RELN, SGMS1, TINAGL1, TESPA1, FABP5, GEM, RPS27,
CD44, CCDC88B, THBD, ZFPM1, CEP19, EPB41, NARF, RBM34, SNCA, ZCCHC14, VSTM4, PDE4DIP, KLF9, SNAI1, LYSMD2, MYB, PLEKHA7, SOX4, FAM216A, TCF19, RUSF1, CD47, CAPG, MYCL, NPRL3,
SYNGR1, SEMA7A, SREBF2, KCNE3, CYP3A5, KDM5B, ZKSCAN4, TNFRSF1A, EGR1, EPHB4, SPAG9, CDH24, RGS14, CYBB, RIMS3, FCHO1, LRRC8B, FNDC3A, SLC6A19, SETD7, ANGPT1, SCARB1, RIPOR1, FNIP2, UQCR10,
PALD1, ANXA3, NAB2, RAB31, NCOA4, LGR4, MAP7D1, TMEM9, TSPYL4, FURIN, SERPINB9, AKR1C2, SLC30A10, LGMN, LCP1, AP1S1, CNRIP1, GADD45A, KLHL32, DOK3, POLG2, TSPAN17, CMTM7, SPATA9, FAT1,
DRC4, PAGR1, LEPROT, CYB5R5, ASH2L, ANKRD26, MS4A4E, SNPH, OR2B6, CAVIN2, ATP8B3, KSR1, TF, TRMT1, CHST12, TBC1D12, NUFIP1, MYO16, ZNF880, ATP5PD, CHST3, UROD, STARD8, TMEM230, CCND2,
SLC39A8, BTBD2, ATP7B, MANSC1, BTG1, EED, MMP15, TRIO, RNF145, AGPAT4, KAZN, HOXC12, SLC39A14, FLOT1, PTTG2, TFAP2B, QTRT2, TSPAN5, DEF6, CLIP2, SYF2, SLCO2B1, ZNF395, GYPB, TRIB3,
DDHD2, PLXNC1, CLSTN3, FSD2, NUSAP1, ICAM4, AKR1C4, RSRC1, PPP1R16B, NRAS, TMOD2, ITPRID2, MUC16, JAG2, UBE2H, GRK3, EPB42, FJX1, IL13RA1, ASAH1, ADGRE5, SALL2, SLC38A2, PKLR, DHFR,
PPP2R5A, SACK1A, ZNF692, TRPV2, RCN1, PNMT, PGM2L1, HPCAL4, CREG1, NNT, EPOR, H4C12, PNP, HEMGN, ELL2, BLVRA, RNF187, WAS, MAP7D3, EXOC2, FRRS1, ANTXR2, ASF1B, ARMC9, HES1,
SLC26A2, RHBDD1, ENDOD1, CPT1A, CTXN1, H2AC4, SLC37A4, FTL, MLXIPL, PPP1R18, ACTN1, NFASC, RFX7, TMEM14DP, NFKB1, METRNL, NUCB2, SH3BP5, PMP22, WIPI1, FZD5, TMEM109, AMMECR1, ABCC4, AQP3,
RBM38, COX7A2L, TOX, SKAP2, SEMA4C, EFHD1, GPRC5C, RIOK3, MTERF2, JADE2, OAZ2, CEP85L, DLST, DICER1, ETV6, TFEB, NEK4, AGPAT1, NDUFA7, TMEM9B, SEPHS2, TMEM51, UBXN10, PTGR3, TREML2,
SIGLEC10, PPM1H, ZDHHC20, YBX3, PSMB8, SOX18, ASIC4, ACAD10, IL33R, SLC22A4, ARHGAP17, HBZ, COX7B, PAQR9, STOML1, INPP4A, AGFG1, LINGO1, PRDM11, CRB2, TESC, TRIM69, SPRY1, ZNF217, TNFRSF10D,
PPARA, FAM78B, ILKAP, MCUB, SPATC1L, ABLIM1, STAT2, AKAP13, MXD4, ATOSB, ZNF318, PLIN3, ITGB1, OVOL2, RNF130, CTAGE9, GAB4, TMCC3, H2AC25, SLC35F2, ARAP3, DVL1P1, FEV, MPP1, CTSB,
TBC1D2, FAM178B, TCEAL9, ACAT2, ACSL4, NR6A1, EXOC3L4, MED30, SYTL4, ACKR2, ST8SIA6, ANKRD55, ARVCF, SGIP1, AIDA, TEAD2, BCL2L11, ASF1A, IRF2BPL, FIG4, CFAP210, ARL10, SESN3, LRFN4, SLC30A4,
FAH, MANEA, INTS13, SLC25A42, HEY1, VIM, WDR44, ALG10, H4C4, MYL4, TNFRSF8, CTAGE8, SLC22A5, TXNDC2, SLC4A1, XK, ESPN, OR10Z1, ACP5, KLF13, CBX2, MS4A4A, PTAR1, KEL, SIX1,
SLC7A8, CPLX1, CCNDBP1, MAPK11, RPLP0P6, NEK3, IFT57, GTF2I, DHX16, ERMAP

Study: PMC6904118
